Syndactyly type 2
Homo sapiens, Enrichr library Rare Diseases GeneRIF ARCHS4 Predictions

Set type: genes associated with a disease
Resource: https://www.ncbi.nlm.nih.gov/gene/about-generif

Genes (200):
ABL1, ADAM33, ADAMTS2, ADAMTS7, ADGRA2, ADGRL2, AFF4, ANGPTL2, ANTXR1, APBB2, ARHGAP35, ARHGEF17, ATP2B4, ATP8B2, BCL9, BMPR1A, BOC, CACHD1, CALD1, CALU, CBX5, CCDC80, CCN1, CD248, CDH11,
CDH2, CDON, CEMIP, CKAP4, CLIC4, CLMP, COL11A1, COL12A1, COL16A1, COL1A1, COL1A2, COL4A5, COL4A6, COL5A1, COL5A2, COL6A1, COL6A2, COL6A3, COLEC12, CRIM1, DBN1, DCHS1, DDR2, DENND2B, DKK3,
DLG5, DOCK1, DST, EFEMP2, EFS, EIF4G3, ENAH, EVC, EXOC6B, EXT1, EXTL3, FAT4, FBLN2, FBLN5, FBN1, FBN3, FBXL7, FERMT2, FGD1, FGFR1, FKBP10, FKBP9, FRMD6, FSTL1, FZD2,
FZD7, GAS1, GJC1, GLI2, GLI3, GPC4, GPR176, GPX8, HEG1, HIP1, HMGA2, IL17RD, ITGBL1, KANK2, KIRREL1, LAMA4, LAMB1, LAMB2, LAMC1, LLGL1, LOX, LOXL1, LPAR1, LRIG1, LRP1,
LRP6, LRRN1, LTBP1, MACF1, MAGI1, MAP4K5, MEGF10, MEGF8, MFGE8, MKX, MMP2, MPDZ, MRC2, MRGPRF, MXRA7, MXRA8, MYH10, MYL9, MYLK, NAV1, NAV2, NCKAP1, NEO1, NFATC4, NID2,
NLGN2, NXN, NYNRIN, P3H3, PAMR1, PARVA, PCDH18, PCOLCE, PDGFRB, PKD2, PLPP3, PODN, PODXL, PRRX1, PRRX2, PTGIS, PTK7, PTPN13, PTPN21, PTPRG, PTPRS, PXDN, QKI, QSER1, RAB23,
RAI14, RASSF8, RCOR2, RECK, SACS, SALL1, SALL2, SASH1, SCARF2, SDK2, SELENON, SEPTIN10, SEPTIN11, SEPTIN2, SERPINH1, SFRP1, SH3BP4, SH3PXD2A, SH3PXD2B, SLIT3, SMO, SPARC, SVEP1, TAOK1, TEAD1,
TEAD2, TENM3, TENM4, THY1, TIMP2, TJP1, TMEM47, TMEM98, TMTC1, TNFRSF11B, TNRC6A, TWIST2, VANGL2, VASN, VCL, WASF3, WDFY3, WNT5B, WWC2, YAP1, YLPM1, ZCCHC24, ZFTA, ZNF423, ZNF532
